GeneRIF Biological Term Annotations
Organism: Homo sapiens
Source: Harmonizome
Statements describing functions of genes distilled from biomedical publications

## penicillin
Genes: HLA-DRA, IFNG, IFNGR1, IL18, IL4R, STAT6

## alkyl
Genes: CNR1, FAS, MGMT, PTGS2, TP53

## zc3h12a
zinc finger CCCH-type containing 12A. ZC3H12A is an MCP1 (CCL2; MIM 158105)-induced protein that acts as a transcriptional activator and causes cell death of cardiomyocytes, possibly via induction of genes associated with apoptosis.[supplied by OMIM, Mar 2008] (NCBI Entrez Gene Database, 80149)
Genes: ZC3H12A, ZC3H12B, ZC3H12C, ZC3H12D

## mir1883p
Genes: CBL, MIR188, MIR98

## cach
Genes: ACOT12, EIF2B2

## maple
Genes: BCKDHA, BCKDHB, DBT

## hypusine
An L-lysine derivative that is L-lysine bearing A (2R)-4-amino-2-hydroxybutyl substituent at position N6. (Chemical Entities of Biological Interest Ontology, CHEBI_21858)
Genes: DOHH, EIF5A, EIF5A2

## ei04
Genes: EGFR, IGF1R

## p052
Genes: CCL2, CCR2, INSIG2

## megestrol
A 3-oxo Delta(4)-steroid that is pregna-4,6-diene-3,20-dione substituted by a hydroxy group at position 17. (Chemical Entities of Biological Interest Ontology, CHEBI_6722)
Genes: FASN, SREBF1

## ipilimumab
Genes: BRAF, CTAG1B, CTLA4

## p12i
Genes: CALR, CANX, EP300, IL2RB, IL2RG, ITGAL

## tead134
Genes: TEAD1, TEAD3, TEAD4, YAP1

## pan
A homohexameric complex that recognizes and unfolds core proteasome substrate proteins, and translocates them to the core complex in an ATP dependent manner. (Gene Ontology, GO_0022623)
Genes: APP, GDF5, KDM6A, KDM6B, PABPC1, TRIM5

## t212
Genes: AKT1, MAPT

## bepotastine
Genes: CCL17, CXCL10, ICAM1, IL1A

## p478e8
Genes: PHACTR1, PITX2, ZFHX3

## stapes
Genes: COL1A1, NOG, RELN

## mirp3
Genes: KCND2, KCNE4

## mhag
Genes: CD19, CENPM, D6S207E, ARHGAP45

## mir133a2
Genes: MIR1-1, MIR133A2

## fringe
Genes: CHSY1, TPO

## congeners
Genes: ABCB1, CYP19A1

## s346347
Genes: GRK2, GRK3, CXCL12, CXCR4

## p000001
Genes: AMELX, CLDN4, ENAM, MMP1, MMP3, TFIP11

## s249c
Genes: FGFR3, PIK3CA

## chronological
Genes: AMH, SPMIP6, HSD11B1, MIR663A, TTR

## p4501a1
Genes: AHR, CYP1A1, GSTM1, GSTT1, SMARCA4

## angiostrongylus
Genes: CLDN5, YWHAB

## bacteriuria
A urinary system disease which consists of the presence of bacteria in urine. (Human Disease Ontology, DOID_1412)
Genes: CXCL8, PRF1, TLR4

